# combined oxidative phosphorylation deficiency 38

Organism: Homo sapiens
Source: Rat Genome Database disease ontology annotations
Evidence codes: IAGP association of genotype and phenotype

A combined oxidative phosphorylation deficiency that has material basis in homozygous or compound heterozygous mutation in the MRPS14 gene on chromosome 1q25.1.

Genes annotated directly (1):
- MRPS14 (mitochondrial ribosomal protein S14): IAGP from OMIM; IAGP from ClinVar PMID:25741868; IAGP from ClinVar PMID:28492532

Identifier: DOID:0111466
Synonyms: COXPD38; MRPS14-related condition
Parent terms: is a autosomal recessive disease; is a combined oxidative phosphorylation deficiency
